# CJUN 26792858 Chip-Seq BT549 Human

Organism: Homo sapiens
Source: Enrichr library ChEA 2022
Set type: target genes near binding peaks of a transcription factor in ChIP experiments
Resource: https://maayanlab.cloud/chea3/

Genes (1564):
SUMF1 RASA1 LRIG3 CYP2A6 UBE2NL CST3 CAMK2G NME7 EPAS1 KAT2B GUCA1C CHD2 GYPC KTN1 CLEC16A ABCA4 ANTXR2 APCDD1L ANKRD20A1 HDAC9 ERCC4 CHUK REEP5 ADAM2 ACTN2
TSPAN11 CEP76 TRMT11 EFR3A SYCE1L KRT81 WDR74 AHNAK2 STAM2 TNFRSF13B SYNM NPB MTAP KCNK2 DAGLB ROS1 OBSCN TM4SF18 HTR1B SLC29A3 ENKUR ITPKB HMGCR ZNF219 QTMAN
CSNK1A1 PRTFDC1 ATP6V1G1 INPP5A EIF4E3 MICA MYO9B RALYL SMURF2 PTPDC1 TGIF1 GNRHR TSC22D2 SLC16A2 EPSTI1 AMFR DRAP1 ZNF561 PLOD2 LAMA4 CRISPLD2 ELOVL7 FSTL1 IER3 KEL
MAMDC2 VCY INSM1 BDKRB1 LGI1 BRF2 ENO1 PDGFRL PRRX1 KPNA1 BEND6 ISYNA1 GCSH ZBTB7B SLC12A1 DNMBP AGPAT5 MARK1 TSPYL5 PAPPA MRAS KRT39 PERP IDO2 DGKD
SSR1 SLC30A8 ANKRD55 JPH3 NPY2R GGA2 CLCN5 ATP6V1C1 NKTR CPA2 RNF145 ASB9 ALG14 CDCA2 MGST1 CRTAM SLC25A28 PDLIM1 PLGLB1 NFIB DTWD2 LAMB1 BAAT ULBP3 NEDD4
CNKSR3 TBCC GPR180 DSPP SLC38A11 ZFP36L1 STBD1 FAHD2A PTP4A2 DNAH5 SHC3 SPTLC3 IL20RB CMTM8 HSD17B13 KCNB1 MAP1LC3B BCL10 KCMF1 PRDM7 ISLR ERF IPO8 KIF27 TXN
EMP1 SEMA3C RIMS2 PSAP RAPGEF1 KSR2 TP63 PGA5 PADI3 AMOTL2 GET4 STK40 EHBP1 PLCXD2 STK3 CHSY3 DRAM1 PBX3 NFX1 ASCC1 MRPL36 PM20D2 PADI4 FHDC1 IRF2BP2
HAVCR1 GFRAL CLIC5 TMPRSS5 DCBLD2 CENPV CLEC7A SLC35B4 SNX31 CAMK1D OR2AE1 AP1S3 METTL14 TMEM170B NOTCH2 ROBO1 KCNS2 PACSIN2 CTSD BEST3 PLXDC2 TEX15 LOXHD1 SLC38A1 MAPRE2
SPRED2 NLGN1 ATP1A1 ITGB8 GALNT10 NEU2 OR2M5 SPANXD RAB11A DPP4 LMOD3 LAMC1 ATOH8 TEX14 PODN ARSI ENAH FRMD4A KIF25 SYNJ2 TMCC1 TTPAL MSH4 VANGL1 PTGR2
POSTN EAPP DAPK3 ROR1 ANGPTL7 ZNF793 OXTR SCGN CSRNP1 CXCL2 TSLP FOSB DUSP21 HMHB1 CLU CDON MYCN IPO5 SYT12 BCAR1 PFKFB3 LHX9 MANSC1 VSTM2L DPYD
WDR64 ELK3 TGFBI LIPF MB CPA5 ARMC9 TRAF3IP2 KCTD12 NASP CACNA1E XPR1 DDC SVIL SLC4A7 ARHGAP18 CYBRD1 ARL13B HINT3 CTSB TMPRSS11D SCARA5 PRLR SOX13 LRRTM3
PRAF2 CYP7A1 CHMP1B SLC2A12 LYG1 SLC39A10 BCL2L11 MYO10 PKIG SIAH3 SLC25A46 CD70 OR2S2 RNF115 GJA1 MUSK SLC2A5 SLC4A10 PFKP TBPL1 SLC24A5 S100A10 FHL1 PHLPP1 RTKN2
RGS4 HSPA12B HAO1 LEP S100A11 PLEKHG4B VEGFC PPP4R1 TMEM204 LRRC7 PSMD14 TMEM212 SRGAP3 TRIM42 SLC35A4 BAZ2B ZNF655 LINGO2 OR11H1 RGS5 SDC2 PLAC9 LMNA NOL8 INTS6
HEXB DSEL TKT PPP2CB FOXD3 IMPA2 EHHADH TIAM2 FBXO32 COL13A1 GLRA1 FNBP1 SLC13A4 HDDC2 MAP3K14 PBK FOXD4L6 SCN9A SH3RF3 STXBP5L LMBR1 KCNC2 STMN1 FLNA GUCY1A2
SSPN SLC25A43 FOXI1 PLB1 TRIM56 CHORDC1 NFIX KCNG4 SIRT5 NFAT5 RAP2B WNT2B FABP12 LAMC2 PTPRH LAMP2 EMB ANXA2 NFATC2 POPDC3 TMEM216 SNX6 RHO GYG1 NCOA3
AMOTL1 LRRC69 GNPNAT1 CLCN1 CCDC70 FAM89A CSGALNACT2 ICOSLG RIOK1 TTLL1 NPNT DEFB115 MGRN1 CAPN2 CCNL1 RPGR DMRTA1 MALL RDX AKIRIN2 CALCA PLEKHG7 TTC14 IGFBP5 SECTM1
RCAN2 TNFRSF8 TBC1D8 BPGM MTHFD1L CYP7B1 SLC7A11 ADK CTHRC1 ZNF253 BRD2 KCTD4 ANKRD29 SPARCL1 HAS3 TINAG F2RL2 HABP4 BCAR3 RTN4 SERP2 APBB1IP HSD17B3 FAM53C PROK1
ZFP36L2 VPS37B HMGN2 LYST NOX3 ACVR1 TRIB1 PYDC2 LYPD1 TIGD6 NLN PDE3A RAB27B SERPINA6 PHLDB2 CHRNA9 KIAA1671 SDR16C5 NRARP KRT12 AFF1 PDHB THOC6 RYR3 KATNA1
OR1M1 MYSM1 FAM169A MRC1 MCTS1 ERRFI1 SH3RF2 FGF1 EVL THY1 RAB12 SRP9 BICD1 AMOT AGR3 NEXN MTUS1 DIRAS2 B4GALT1 LRSAM1 TXNIP ARHGAP29 BDKRB2 TNFRSF12A LYZL1
FAH NFYB TTC39A DHX36 ETNK2 FN1 AFAP1L2 GATA6 ITPRIPL2 IL18 COMMD9 VTA1 WASL PLLP ZFYVE16 NFIL3 COL5A2 ITGAM ABCC12 PCDH18 SIRPD RDH10 SACK1C PRICKLE2 GMDS
SH3RF1 DSTYK ASB17 WNT5A FAM13A TM4SF1 TFDP2 RHOC CA6 ZNF362 PTPRC GALNT7 PLEKHF1 USP25 GRHL3 SLA ATXN7L1 DNAH8 LCOR OR4K2 CRLS1 AGBL1 ALDH1A1 SENP6 FLRT3
TSHZ2 P4HA3 STXBP3 ANK3 LAPTM4A TRIB2 DMRTA2 OR2A4 CDHR3 B3GNT5 HPSE SLC46A3 FAM193B ZBTB38 CD63 NKAIN3 OLFM4 RIMS1 PREX2 TRIP6 ITPR2 DDR2 PTTG1IP MAT2A PTPRJ
SH3PXD2A NHSL1 CSF3R SNTB1 NKX3-1 VCL UAP1 SLC14A2 SHB COLEC10 SH3BP4 RASA2 PDIA5 ZNF532 PKD2L2 NAA20 ACTL9 ADAMTS3 GPR19 NFKBIA ZC3H13 ETS2 CTDSPL PBRM1 ATG7
ERCC6 SHOX2 AKR1B10 VGLL3 BAG3 ENOX1 MCL1 LAMA5 ASPN TMPRSS15 EFEMP1 SPATA12 ZNF716 LYZL4 GSK3B DIRAS3 BASP1 RRAS CAMK2D DUSP16 STMN2 CDRT4 CDK11A MAPK6 AFG2A
PGM2L1 SMAD3 MYO1B ATN1 TMPO GORAB JAG1 BMPER GRM6 COL18A1 EDA2R FUT6 THBS2 ELF5 FNBP4 HMCN1 MDGA2 RASD1 PYGO1 TAAR5 ABTB2 IFIT2 SUSD2 WDR75 SEMA4B
CTNNAL1 NRBF2 TMEM64 SIGLEC15 ZSCAN20 NCEH1 PAIP2 FOXK1 MTMR7 SSH1 TUBA1C SLC35F3 FREM3 SYTL2 TMEM45A HLF RELA FNDC3B AKAP7 TNFRSF11B ADAMTS14 CHIC2 PPP2R5A LHFPL2 PTK2
SERPINE1 TNIP3 SH3D19 MCFD2 AP3S1 SEC24D MLANA BHLHE40 EOMES ZNF486 ABCB1 RFPL4B DRD3 VSX2 POP1 HNF4A FRG1 KCNIP1 TBCA TRIO BFSP1 TTLL4 RAD21 FAM91A1 SCARA3
EEA1 BTRC UGDH SIPA1L2 PLCL2 CHML ITLN1 FGFRL1 FOXO3 ID1 SULF2 TNFSF15 SOX9 GLIS1 HHIPL2 DNAJC14 NUBPL EGFLAM GPR139 FLNB TEX264 NR4A3 PKNOX1 GSN SLC44A3
CEBPD KCNH1 TFAM GXYLT2 CDC25B GSTA2 RFFL JUN AGTR2 DOCK11 CSGALNACT1 SLC22A5 CTNND1 DENND3 SPC24 CCDC102B GAPT BST1 NANP TNS4 KRT19 ST8SIA2 TAS2R41 MSN AXIN2
CLDN2 TNFRSF11A OR4Q3 PDZD8 NID2 FILIP1 ITGA6 ARL8B JUND RUNX1T1 YWHAQ NCOA7 CLN5 FRG2C KCNE4 CBL CD109 CLRN3 NR1D2 KCNS1 RAC1 PPIAL4D DAB2 SCEL PHIP
HMGA1 NOL10 ZNF564 ACADVL MTMR11 KLHL30 CCNA1 AMN1 RND2 ZXDA RPS14 SLC22A16 ZNF141 ATP9A SQSTM1 FOXE1 ABCC2 SNRPE ABCA9 ADA PALMD DUSP10 SMTN ZNF121 THEMIS
TFB1M ERI1 KLF10 TBX18 ARTN TNPO1 SH2D4B WDR48 B3GNT7 PTGER4 DYNLRB1 CNN3 RAD18 AMBRA1 HNMT COL21A1 XIAP MIDN OTUD7B RUNX1 NDP SLC1A3 SCYL3 NEK6 ZNF217
VIM ATP6V1G3 EIF3CL CREB5 ITGB6 AKR1C2 KLHL38 SEC61B PGRMC2 ARSJ PADI2 POC1B RAI1 MTNR1B CHAF1B CAV2 MYBL1 HTR2A GSX2 LONRF1 CUL2 CCL20 SPANXC ADORA2B CDC42BPB
DBI PSCA TXLNB MAP3K8 RAB31 CYSLTR2 PLSCR4 PLD1 ENPP1 CPA4 RARA GUCY2F RNF152 TARBP1 ME1 TANK DSG3 CMBL CITED2 BMP5 SPATA6 ARHGEF7 SETD6 EMP3 RAB23
MAP4K4 TMEM43 TMEM74 ANKRD35 FBLN5 SNN DTWD1 COPS8 SGIP1 TUBA1A GRAPL CGA MDM4 PDLIM5 NT5E CRYBA1 MERTK IL7R EGFR ANKRD7 TLK1 ZBTB5 GRM3 CD200R1L NNMT
IL31RA SLC28A1 CPNE2 GRHL2 MGST2 PIM1 SLC25A37 TK2 PNOC LNPEP SH3PXD2B TIMP4 XCL1 NHS PCSK1 FNBP1L HECA SPANXB1 TLR3 FOXN2 KRT78 COL16A1 BCAP31 WNT3A BNIP3L
TXNDC8 SMAD7 GPR161 PDP1 IQSEC2 NR3C1 PDGFC PLEKHG6 RPTN LNX1 VPS53 TBC1D2B CLDN16 KCNJ15 ZNF133 STAC HES4 NSMCE2 IBTK ADAM17 DERL1 CDKN2B PLEKHA2 SPOCK1 ABCA12
INHBA TNRC18 ERI3 TPM1 PTPRB GNAI1 ARHGAP27 SLC2A8 DOCK5 ARHGAP17 GPR87 PTCHD3 MBNL1 PEG10 PDE1C ZNF280C FER1L6 KCNT2 UBC GALNT6 RGMB RAB30 NUDCD1 ZBTB43 MAL2
KRT20 MRPL33 PARD6B CAV1 SPARC BICC1 STON2 COQ2 PAPLN TRIM55 TSHR OLFML2B FBXL7 SPP2 CAPRIN2 ESR1 FAP EEPD1 GTF2F2 ZNF266 OSGIN2 LAPTM4B ERP29 POGZ BACH2
DMAP1 PLS3 ACTBL2 EPM2A MAPK10 DDIT3 DNAJB2 TGM4 SLC22A23 IFNA8 MAPKAPK2 NTN4 ZNF627 GNG12 WEE1 TMEM205 LTBP1 EGLN3 ANKFY1 GPR26 C7 TMC7 TRIM67 SERPINE2 PRF1
ATP1B3 ART4 ANXA5 HTRA1 ATP6V0D2 TMEM229A MSTO1 SLC6A6 PDE7B NFYC KIAA2013 UTS2 LRRTM2 TMEM164 IGFL4 HIVEP3 SAMD5 ATP13A1 SUN1 IFNB1 RYK SLC35F2 HOPX F2RL1 LOX
ZFP36 WDR5B CDKN3 PCLO S100A2 ITCH SCHIP1 MYB MAP2 PDGFD RGS3 ENTPD6 PLAG1 ECE1 EFNA1 NF1 VNN2 ATP1B1 ACAP2 HEBP1 SLC8A1 ELAVL2 RECK DUSP1 ADM
TUSC1 SLC9A7 SETD7 SHH PPL IL13RA2 MMP2 INTS10 DYRK2 EIF2S2 ATF7 ATXN10 MSRA KLHDC8A ZNF251 ABI3BP GEM RNF182 CHRDL1 PFDN1 EPN2 ZFYVE28 RAB21 HES1 SLFN12
EFHB GSG1 PLSCR2 CLEC3B LYL1 LRP1B LIMK1 BCL3 TGFBR2 DNAJC5B CLCA1 TAF1B KIAA1217 CACNG4 MICAL2 B3GNT6 RGS17 PRSS38 LGALS3 ANKRD10 FAM185A DUSP5 NAGLU WFIKKN1 CXADR
RALGDS PLEKHF2 RARB IFT80 MAP7D1 TNFSF10 DDX11 IRAK2 POTEC CWC22 MAGI3 SYNC YWHAZ HPCA SLC9D1 TPBG TM2D1 KLRK1 ARNT CDCP1 ZSWIM6 AMELX HS3ST3A1 EEF1A1 TP53BP1
OSBPL6 CAPN8 NAV1 HSPA5 SEMA6B PITPNA FAM50B FAM133B CDH3 CNTLN PROC SLAIN2 NSMAF ARF6 LIPH FST GRIN2A WFDC3 WNK1 JMJD1C CELSR3 KRT80 JAK1 TPM4 PKIA
STARD5 ADCY9 GRIP1 FIGN SMOX NQO1 EHF SERPINA3 UPP1 C1QTNF9 CYP2C9 AGPAT4 CADM3 LRTM1 RASGRP3 FCN2 GNAT3 NUSAP1 MLPH TMEM44 LHCGR CD44 DOT1L DPY19L1 EML1
KYNU NFE2L2 MCCC2 KRT24 ITGB1 MCC TBC1D19 BMP6 ABHD10 ZBTB8A ACER3 TMCC3 NXT1 NRG1 PID1 PKP1 KCTD6 TRDMT1 UFM1 BZW2 GLUD2 SLMAP LPAR6 CHCHD7 AP1AR
SERF1A GRIA3 PRR20D PRR16 NBN ADAMTSL1 METTL4 RMND5B OR2K2 MLN VNN1 MRPL3 BCKDHB NETO2 RAB32 CNTNAP3 GPCPD1 ADAM32 USH2A KSR1 BNIP2 MYOZ2 HCG22 RCAN1 CTBS
MBP SOX11 DSG1 KIF13A MYPN MYOF ZFP42 CCDC141 VCAN DMP1 SEMA3D TAF1 ME3 WIPF1 SOD2 SLC30A10 FGFBP3 DLG1 ERGIC1 MGAT4A OLFML2A TRIM2 NTM ZNF704 RPUSD4
CCDC80 DYNC1H1 CRB2 RERGL CRADD CEBPG NTSR1 SUSD5 EPGN PPM1L NENF VCX2 UTRN FILIP1L ELMO1 WWP1 PLEKHA7 TUBB3 SYT2 C5 PMEPA1 LCA5 MTMR3 PREP ZFR2
CTNNBIP1 MAP3K4 MRPL32 LIPK ZBTB10 TMEM107 BIN1 FXYD5 RXRG YTHDF3 LY6K DHX15 CRYGN ABHD4 EXT1 DBNDD1 GBP4 PI15 POT1 IL36R PLEKHM2 ZFPM2 TMEFF2 FZD4 PTPRK
LTBP2 AFAP1 HSP90AB1 PRR20B ZNF343 LIF SACM1L STEAP3 ADAM9 ELAC2 DCLK2 WTIP MAPK8IP3 CHI3L2 ZNF683 TDO2 NXN SFXN5 CXCL1 BET1 MED21 CDC73 RERG ITGAV COL5A1
MAVS SLC6A20 IGFBP7 NKD1 ST3GAL6 ADAM19 TRIM47 ZBED3 F8 SESN1 BSN RTN4RL1 CCKAR VAV3 PARVG MFAP2 FAT4 IGFBP2 SEPSECS CLIP1 ANXA11 ZNF426 SRP14 KCNF1 MYCBP2
ZNF608 CTAGE1 SERPINA1 GLI3 ARB2A SCG2 IMPG2 SLFN5 LRRC17 ALDH9A1 IL6 GNG2 GAS6 TYRP1 ABL2 LY96 WAC GLIS3 ABCD3 TES ZYX WASF2 PTK7 HBP1 ADH1B
TNFRSF6B TAL2 PLA2G4A IQGAP1 IGFN1 STAM LDLR LGALS9B TGFBR3 TOX2 WDR36 CD99 TWIST2 CDK18 FAM20B B3GALNT1 DRC10 CORO1C LDHAL6B CFL2 HS6ST2 ANGPT2 ZNF462 SOCS3 ARHGEF16
ANKRD2 TEK SLC19A2 PARVB PPP2R5B EDIL3 IL15RA HECW1 ZNF395 FRMD6 NANOS1 ALDH8A1 PDSS2 CELSR1 CLCA2 NRTN SACK1B TASP1 CDK17 INA RND3 STAT6 RARRES1 PRDM9 ABL1
TRHR ERMP1 C1GALT1 CCDC83 PTGES SOX4 SSX2IP CHD9 SLC22A13 RAB3GAP2 NID1 PPARG TBC1D23 CCL28 DDX60L ACTA2 STK17A PPP1R2 DCLK1 AKR1C1 MANBAL CNTN6 FAM177B KIAA1755 ARHGEF3
CHST3 SDCBP2 PYGB CSNK1G3 ALPK2 SEC22B MAP2K3 TERF2 LETM2 TBPL2 SLIT3 TXN2 EPB41L5 PRPF18 SFTPD ANXA1 GRAP MTM1 PLCB4 SMG1 SPACA1 KCNJ12 FAM110B POU1F1 CD55
ST8SIA1 ITGA3 LOXL2 TMEM192 MRPS23 ARHGAP12 AGK CARD16 GPR39 CCNI LRP11 GAB1 SLFN12L COL15A1 CP WEE2 CLCF1 PPP1R15B GABRR3 PI3 BTBD16 FOXB2 PRM1 CHEK2 EPHA2
ZCCHC14 COL4A6 TFAP2A RSPO2 PRUNE2 DCP2 SLC25A45 POU5F1B TMEM26 SPAG17 SRFBP1 TAGLN2 MTHFD1 DPH3 GALNT2 RIPK4 RAPGEF2 VGLL4 SPATA3 SMS EYA2 PASD1 ZNF518A TMEM217 RNF19B
CLK4 IL2 GPC6 ZNF281 PPIC TMTC1 IMPA1 SUB1 STAG2 FBXO42 MXRA5 C2CD4B TM4SF20 MT2A CCDC63 ADAM12 LOXL1 S100A7 ZNF483 RAB3B ADH5 NRP1 PCDHGC5 CDC42BPA TMEM158
TNC SCMH1 PLEKHG5 ZNF365 ZNF860 AKNAD1 BHLHE22 CAV3 BTD CD180 HEATR6 ARHGEF12 LYPLAL1 HMOX1

Study: PMID:26792858
